Organism: Mus musculus
Source: Mouse Genome Informatics, Mammalian Phenotype annotations of single-gene genotypes

Genes whose perturbation gives this phenotype (5):
- Aqp7 (aquaporin 7): Aqp7<tm1Tfun>/Aqp7<tm1Tfun> PMID:15591341; Aqp7<tm1Chan>/Aqp7<tm1Chan> PMID:17576812
- Klf15 (Kruppel-like transcription factor 15): Klf15<tm1Jain>/Klf15<tm1Jain> PMID:17403374
- Lgals12 (lectin, galactose binding, soluble 12): Lgals12<tm1Ftl>/Lgals12<tm1Ftl> PMID:21969596
- Pde3b (phosphodiesterase 3B, cGMP-inhibited): Pde3b<tm1Yhc>/Pde3b<tm1Yhc> PMID:17143332
- Ptpn11 (protein tyrosine phosphatase, non-receptor type 11): Ptpn11<tm1.1Ics>/Ptpn11<+> PMID:25288766

Further genes annotated to more specific terms (26):
- Actr6 (ARP6 actin-related protein 6)
- Akr1b7 (aldo-keto reductase family 1, member B7)
- Aqp9 (aquaporin 9)
- Aspm (abnormal spindle microtubule assembly)
- Bscl2 (BSCL2 lipid droplet biogenesis associated, seipin)
- C1qtnf2 (C1q and tumor necrosis factor related protein 2)
- Camsap3 (calmodulin regulated spectrin-associated protein family, member 3)
- Cav1 (caveolin 1, caveolae protein)
- Ccdc18 (coiled-coil domain containing 18)
- Clpp (caseinolytic mitochondrial matrix peptidase proteolytic subunit)
- Dgki (diacylglycerol kinase, iota)
- Dusp3 (dual specificity phosphatase 3 (vaccinia virus phosphatase VH1-related))
- Ecscr (endothelial cell surface expressed chemotaxis and apoptosis regulator)
- Fabp2 (fatty acid binding protein 2, intestinal)
- G0s2 (G0/G1 switch gene 2)
- Gk (glycerol kinase)
- Glg1 (golgi apparatus protein 1)
- Heatr3 (HEAT repeat containing 3)
- Ift25 (intraflagellar transport 25)
- Lgals7 (lectin, galactose binding, soluble 7)
- Rpn2 (ribophorin II)
- Trappc9 (trafficking protein particle complex 9)
- Trmt10a (tRNA methyltransferase 10A)
- Vamp7 (vesicle-associated membrane protein 7)
- Zfp763 (zinc finger protein 763)
- Zmym4 (zinc finger, MYM-type 4)

Phenotype: increased glycerol level
elevated level of trihydroxy sugar alcohols that are precursors for synthesis of triacylglycerols, and of phospholipids and cellular glucose in the liver and adipose tissue; fat catabolism results in the release of glycerol and fatty acids into the bloodstream to be used as an energy source
Identifier: MP:0003441
Parent terms: is a abnormal glycerol level; is a increased lipid level
Child terms with annotated genes: increased circulating glycerol level (27); increased urine glycerol level (1)
